VENTRICULAR TACHYCARDIA, CATECHOLAMINERGIC POLYMORPHIC, 1 (disorder)
Homo sapiens, DisGeNET, curated associations

UMLS: C1631597
Class: Disease or Syndrome

Associated genes (10):
- RYR2 (ryanodine receptor 2): score 1.00; CTD, GENOMICS_ENGLAND, UNIPROT; 22 papers
- CALM1 (calmodulin 1): score 0.74; CTD, GENOMICS_ENGLAND, ORPHANET; 2 papers
- TRDN (triadin): score 0.74; CTD, GENOMICS_ENGLAND, ORPHANET; 2 papers
- CASQ2 (calsequestrin 2): score 0.70; CTD, GENOMICS_ENGLAND; 1 papers
- TECRL (trans-2,3-enoyl-CoA reductase like): score 0.52; CTD, ORPHANET; 1 papers
- KCNJ2 (potassium inwardly rectifying channel subfamily J member 2): score 0.36; GENOMICS_ENGLAND; 1 papers
- CALM2 (calmodulin 2): score 0.34; ORPHANET; 1 papers
- CALM3 (calmodulin 3): score 0.34; ORPHANET; 0 papers
- ANK2 (ankyrin 2): score 0.32; GENOMICS_ENGLAND; 0 papers
- KCNE1 (potassium voltage-gated channel subfamily E regulatory subunit 1): score 0.31; GENOMICS_ENGLAND; 1 papers
